Signature: Lung_not_cancer_Heguy06_62genes
Species: Homo sapiens
Database: GeneSigDB
Description: Table 2. Genes up- and down-regulated in the alveolar macrophages of smokers compared to nonsmokers that have not been previously associated with smoking and/or COPD
Tissue: Lung not cancer
Study organism: Human
Platform: affy_HuGeneFL
Source paper: PMID 16520944, Table21

Genes (60):
CDA, NET1, ZNF135, PBX3, ICAM3, IDE, TMF1, BAMBI, SPAG1, SNAPC1, GAD1, JADE3, FABP3, KIT, COL6A2, FCN1, RRAD, PTPN3, C1R, UBE2B, IDH1, ADAM10, VCL, CLCN7, ASS1,
IFITM2, PLTP, RPS6KA1, HPGD, DMD, LIPA, ITGAE, SORL1, MAPKAP1, PSMC3IP, RAP2A, ALCAM, LAMP1, SPP1, SERPINB5, SLC15A1, VAT1, CXCL6, P2RX7, TNNT1, RNASEL, ACSM3, CIITA, KRT7, FUCA1,
SNTB1, HES1, ECPAS, KRT17, SULT1C2, MX2, LTF, HTN1, CXADR, PDE3B
